Organism: Homo sapiens
Source: Harmonizome dataset DisGeNET Gene-Disease Associations
Set type: disease
Association: gene-disease associations curated from genetic association studies
Measurement: genetic association by data aggregation from genome-wide association and other genetic association studies

Genes (11):
JAK2, NPM1, NUP98, FLT3, RB1, SPI1, VENTX, DDX41, TP53, HOXB9, KMT2A

Set: Acute Erythroleukemia
Link: https://www.disgenet.org/browser/0/1/0/C2930974
